# ABplpaapapp

Organism: Caenorhabditis elegans
Source: Alliance of Genome Resources curated wild-type expression

embryonic cell

Genes expressed here (1):
- ten-1 (EGF-like domain-containing protein;Teneurin-1;Tox-GHH domain-containing protein): (Nematoda Life Stage, in situ reporter) PMID:15936327

Identifier: WBbt:0006294
Parent terms: is a embryonic cell
